Organism: Rattus norvegicus
Source: Gene Ontology annotations
Aspect: biological process
Evidence codes: IEA electronic annotation; ISO sequence orthology; ISS sequence or structural similarity

Genes annotated directly (6):
- Haspin (histone H3 associated protein kinase): involved in, IEA
- Mad2l1 (mitotic arrest deficient 2 like 1): involved in, IEA
- Tpra1 (transmembrane protein adipocyte associated 1): acts upstream of or within, ISO
- Zfp36l1 (zinc finger protein 36, C3H type-like 1): involved in, ISS; ISO
- Rgcc (regulator of cell cycle): involved in, ISO
- Zfp36l2 (zinc finger protein 36, C3H type-like 2): involved in, IEA; ISO

Further genes annotated to more specific terms (159):
Ccnd1, Mir30c2, Fbxo31, Hexim2, Fbxo5, Crlf3, Jade1, Btn2a2, Mir30c1, Zwilch, Muc1, Uimc1, Mir16-2, Usp44, Nbn, Clspn, Cdk5rap3, Sde2, Cenpe, Tpr, Plk3, Chek1, Trip13, Taok3, Triap1,
Ints3, Ier3, Zw10, Rad21, Mir26a1, Wee1, Cdkn1b, Mir451a, Cdk2ap2, Fam107a, Foxo4, Rps27l, Cdkn2d, Cdc14b, Slfn9, Cdkn2b, Mir195, Pdik1l, Klhl22, Rint1, Brcc3dc, Rbl1, Mbtps1, Cdc73, Chmp4c,
Chfr, Ccl2, Miip, Rad17, Zc3h12d, Abraxas1, Ctdsp1, Cacnb4, Myo16, Kntc1, Brsk2, Bub1b, Brca1, Pabir1, Ccng1, Nae1, Gigyf2, Rpa2, Trim39, Blm, Zfp655, Fbxo7, Mir15b, Dlg1, Ttk,
Cdk1, Ticrr, Donson, Nabp1, Mbd4, Spdl1, Atr, Syf2, Klf4, Mir19b1, Dgkz, Rbl2, Taok2, Wac, Creb3l1, Ppp2r3b, Mir29b1, Ezh2, LOC134486336, Vps4a, Brd7, Brsk1, Plk1, Mre11, Dcun1d3,
Atm, Hus1, Tex14, Inip, Acvr1, Taok1, Mir193a, Pkmyt1, Gtpbp4, Dact1, Etaa1, Nabp2, Khdc3, E2f7, Ctdsp2, Rfwd3, Tp53, Nop53, Ctdspl, Pinx1, Brcc3, Zfyve19, Babam2, Mir29b2, Dtl,
Mbtps2, Apc, Prkdc, Mir29a, Gpnmb, Trex1, Gpr132, Mad1l1, Aurkb, Mir26b, Ik, Bcl2, Zfp830, Stk35, Cdkn1a, Zfp207, Prmt2, Mir19b2, Mrnip, Zwint, Bub1, Rb1, Inhba, Mir137, Babam1,
Fzr1, Birc5, Foxn3, Gjc2, C1h10orf90, Kank2, Mir29b-3, Fhl1, Pten

GO term: negative regulation of mitotic cell cycle phase transition
Any process that stops, prevents or reduces the frequency, rate or extent of mitotic cell cycle phase transition.
Identifier: GO:1901991
Synonyms: down regulation of mitotic cell cycle phase transition; down-regulation of mitotic cell cycle phase transition; downregulation of mitotic cell cycle phase transition
Parent terms: is a negative regulation of mitotic cell cycle; is a negative regulation of cell cycle phase transition; is a regulation of mitotic cell cycle phase transition
Regulates: negatively regulates mitotic cell cycle phase transition
Child terms with annotated genes: negative regulation of exit from mitosis (1); negative regulation of G2/M transition of mitotic cell cycle (72); negative regulation of mitotic metaphase/anaphase transition (26); negative regulation of G1/S transition of mitotic cell cycle (70)
